GO term: mRNA stabilization
Species: Drosophila melanogaster
Database: Gene Ontology annotations
Description: Prevention of degradation of mRNA molecules. In the absence of compensating changes in other processes, the slowing of mRNA degradation can result in an overall increase in the population of active mRNA molecules.
Identifier: GO:0048255
Parent terms: is a regulation of mRNA stability; is a RNA stabilization; is a negative regulation of mRNA catabolic process
Child terms with annotated genes: CRD-mediated mRNA stabilization (2); 3'-UTR-mediated mRNA stabilization (2)
Aspect: biological process
Evidence codes: IBA biological aspect of ancestor; IDA direct assay; IEA electronic annotation; IMP mutant phenotype; ISS sequence or structural similarity

Genes annotated directly (4):
- larp (La related protein): involved in, IEA
- Syp (Syncrip): involved in, IMP PMID:37882771
- mbf1 (multiprotein bridging factor 1): involved in, IDA PMID:29523653
- CG46385 (uncharacterized protein): involved in, ISS; IBA

Further genes annotated to more specific terms (4):
- bol (boule)
- Imp (IGF-II mRNA-binding protein)
- lin-28 (lin-28)
- Unr (Upstream of N-ras)
